Set: Increased Circulating Insulin Level (MP:0002079)
Species: Mus musculus
Database: Enrichr library KOMP2 Mouse Phenotypes 2022
Set type: genes associated with a phenotype
Resource: https://www.mousephenotype.org/

Genes (57):
- Casp4 (caspase 4, apoptosis-related cysteine peptidase)
- Cd248 (CD248 antigen, endosialin)
- Glt8d2 (glycosyltransferase 8 domain containing 2)
- Trappc10 (trafficking protein particle complex 10)
- Pold3 (polymerase (DNA-directed), delta 3, accessory subunit)
- Gnl3 (guanine nucleotide binding protein nucleolar 3)
- Zbtb32 (zinc finger and BTB domain containing 32)
- Trappc9 (trafficking protein particle complex 9)
- Adcy9 (adenylate cyclase 9)
- Asf1a (anti-silencing function 1A histone chaperone)
- Elk1 (ETS transcription factor ELK1)
- Adgrb1 (adhesion G protein-coupled receptor B1)
- Cacna1f (calcium channel, voltage-dependent, alpha 1F subunit)
- Pvr (poliovirus receptor)
- Farsa (phenylalanyl-tRNA synthetase, alpha subunit)
- Spryd3 (SPRY domain containing 3)
- Lipe (lipase E, hormone sensitive type)
- Ncoa2 (nuclear receptor coactivator 2)
- Alg2 (ALG2 alpha-1,3/1,6-mannosyltransferase)
- Jmjd7 (jumonji domain containing 7)
- Inpp5e (inositol polyphosphate-5-phosphatase E)
- Bnip3 (BCL2/adenovirus E1B interacting protein 3)
- Slc25a4 (solute carrier family 25 (mitochondrial carrier, adenine nucleotide translocator), member 4)
- Rbmx (RNA binding motif protein, X chromosome)
- Mrap2 (melanocortin 2 receptor accessory protein 2)
- Tcf20 (transcription factor 20)
- Lmod3 (leiomodin 3 (fetal))
- Selenbp1 (selenium binding protein 1)
- Palb2 (partner and localizer of BRCA2)
- Ncald (neurocalcin delta)
- Herc1 (HECT and RLD domain containing E3 ubiquitin protein ligase family member 1)
- Plet1 (placenta expressed transcript 1)
- Txndc5 (thioredoxin domain containing 5)
- Cxcr1 (C-X-C motif chemokine receptor 1)
- Sfxn3 (sideroflexin 3)
- Cog3 (component of oligomeric golgi complex 3)
- Pepd (peptidase D)
- Tmem163 (transmembrane protein 163)
- Ppy (pancreatic polypeptide)
- Pias2 (protein inhibitor of activated STAT 2)
- Usp1 (ubiquitin specific peptidase 1)
- Ipo7 (importin 7)
- Ankhd1 (ankyrin repeat and KH domain containing 1)
- Nacad (NAC alpha domain containing)
- Dusp3 (dual specificity phosphatase 3 (vaccinia virus phosphatase VH1-related))
- Larp4b (La ribonucleoprotein 4B)
- Prkd1 (protein kinase D1)
- Celf4 (CUGBP, Elav-like family member 4)
- Ndufb9 (NADH:ubiquinone oxidoreductase subunit B9)
- Bcar3 (breast cancer anti-estrogen resistance 3)
- Arid3a (AT-rich interaction domain 3A)
- Wdr37 (WD repeat domain 37)
- Nudcd3 (NudC domain containing 3)
- Kmt2e (lysine (K)-specific methyltransferase 2E)
- Dcx (doublecortin)
- Dnajc5g (DnaJ heat shock protein family (Hsp40) member C5 gamma)
- Fbf1 (Fas binding factor 1)
